# monocyte homeostasis

Organism: Homo sapiens
Source: Gene Ontology annotations
Aspect: biological process
Evidence codes: IEA electronic annotation; ISS sequence or structural similarity

The process of regulating the proliferation and elimination of monocytes such that the total number of monocytes within a whole or part of an organism is stable over time in the absence of an outside stimulus.

Genes annotated directly (2):
- MPL (MPL proto-oncogene, thrombopoietin receptor): involved in, IEA
- SH2B3 (SH2B adaptor protein 3): involved in, IEA; ISS PMID:27430239

Identifier: GO:0035702
Parent terms: is a leukocyte homeostasis; is a myeloid cell homeostasis
